Regulator (lncRNA or gene): VIM-AS1 (VIM antisense RNA 1)
Species: Homo sapiens
Database: LncTarD

Positively regulated targets (1):
- vimentin: Prostate cancer, cell proliferation(+);cell metastasis(+);epithelial to mesenchymal transition(+); PMID 31786880

Negatively regulated targets (1):
- CDH1 (cadherin 1): Pre-eclampsia, cell invasion(+); PMID 31685789
